# HT55

Organism: Homo sapiens
Source: Harmonizome dataset CCLE Cell Line Gene Expression Profiles
Set type: cell line
Association: gene-cell line associations by differential expression of gene across cell lines
Measurement: gene expression by microarray

High expression (308):
HMGCS2, ACSL6, SLC26A3, PDK3, WFDC9, RAB22A, CYP2B6, PRDX5, PHGR1, NELFCD, CCL24, ZCCHC14, CEL, GPR15LG, EPS8L3, VAPB, GLCE, DPEP1, CEACAM8, DIO3OS, CLRN3, CWH43, GPA33, VENTX, SLC22A11,
PCCA, CERS6, LY6G6D, FZD10, PANK1, METTL16, SATB2, TRAF5, PRELID3B, EPB41L4B, CTDSPL, KIF16B, FAIM2, CKMT2, GUCA2A, SFT2D3, LAMA2, NCOA6, CAB39L, TFCP2L1, MEP1A, SH3BGRL2, SGK2, NPNT, PRSS33,
CD300LD-AS1, PRR15, CCDC196, RIIAD1, C3orf85, DEFA6, GLOD4, TTPA, PLAGL2, PAQR8, ALG14, STX16, CMTM6, SNTN, GUCY2C, TG, LOC148709, PPP1R14D, NHSL1, NAT2, IYD, CD160, ATP9A, PLA2R1, SAMD5,
PDSS2, LRRC75A, CDX1, BCLAF3, LRRC31, AAR2, CFAP61, GZMB, SULT2A1, DENND1A, SNORC, DIO3, SMIM2-AS1, CRYL1, CYP2W1, RORA, SLC51B, GDF10, LY75, PTPRD, SP5, LRRC36, RGS22, CCDC170, PEPD,
CLDND2, ARHGAP32, GCC2, KRT36, IHH, KDM7A, GGH, TPSG1, B3GAT1-DT, GCM1, OR2F1, ANKRD40CL, PRR9, PTCH1, STOML3, L3MBTL3, DCLK3, SLC26A6, AOAH, FGF20, SRPX2, NCKAP5, ENTREP2, NAALADL2, TRMO,
HSD11B2, SLC2A8, IGSF22, ABHD17C, NOTCH1, DLL4, TEKT5, SERPINA7, PCK1, MTFMT, ENTPD5, TLCD2, LOC100130856, CDC14B, CTSZ, NUDT15, SPZ1, AIFM3, TMED6, C4BPA, GNAS, ISX, NLRP14, FRK, IPMK,
KLK1, LRRC19, ADAMTS9-AS2, GPR35, CD46, SPPL3, GTF2IRD1, LNX2, SLC39A5, SUCLA2, MYH7B, MCTP1, CMA1, NOTUM, APOBEC1, NAA30, EPB41L1, HOXA11-AS, SLC12A2, KIAA0087, BMP7, POFUT1, NOSTRIN, BCL2L15, PTPN3,
GRM8, CSTF1, SHROOM1, SLC6A4, MYOM3, COX5B, SP3, MUC12, PALD1, KRT23, PTPRB, FCAMR, SLC5A1, CNNM4, C9orf152, HDHD3, DKFZp434L192, BTNL8, LOC113230, FTH1, RNF43, SFTPA2, LAIR2, AKAP1, SYAP1,
HSD3B1, CEPT1, ABCC6, APCDD1, CXorf38, DEPDC7, KCNJ14, PNLIPRP2, CYP39A1, CDH17, CIPC, FCGRT, INO80D, CIMIP2C, SDR16C5, FPR3, SHF, AXIN1, ACSS2, SLC6A20, CDHR1, IRF2BP2, EEPD1, GPSM2, NKD1,
ERVW-1, PCDHGC4, LRATD1, HOXA-AS3, BHMT, SLC3A1, PSMB6, ABHD6, MYO15B, MYO1A, IL20RA, A1CF, PRR15L, WIF1, LCN12, IL17RD, AGMAT, ASB4, SYT7, EFNA4, FABP1, HOXB9, HOXA13, MYH4, OVOL1,
C9orf57, RAP1GAP2, FAM110C, OXR1, LRRC66, PRR5L, BIRC6, NT5DC4, ACOX1, SLC67A1, ACSL5, DNAH3, LINC00543, ROCK2, GNA14, LOC388882, ARID3A, PRAP1, UQCC4, DIP2C-AS1, TUBB1, CMTM4, ACOX2, KCNQ1, MAP3K5,
ZFP3, PNPLA1, ANKS4B, MSX1, NAPEPLD, THRA, CYP3A7, MAB21L3, TM4SF5, HNF1A, SLC38A4, CCDC78, CSTL1, CBLIF, SOWAHA, FOXQ1, CST13P, UBR2, C5orf47, CLYBL, ARSD, HUNK, SNTB1, CALCA, SYK,
C1orf105, ABITRAM, MAGEB6, WNT8B, SACS-AS1, MYRIP, CDX2, OR2M4

Low expression (206):
TUBB, LRRC40, WHR1, CMTR1, CRIP3, TMEM25, TSHB, FTCD, JUN, RANGAP1, TAF11, RING1, ARFGAP3, DAXX, ILRUN, SAV1, TRIM39, IGHV4-31, ARFGAP1, GOSR2, ZSCAN26, SEPTIN4, PRKACB, PHF1, FGGY,
ZC3H7B, DRC11, LENEP, LOC90834, ATXN10, RAD51C, FAM229B, LOC149373, PRR3, MCOLN1, FOXS1, ALDOA, OXCT1, NIN, IFT25, DHX16, GGA1, POLR3F, KRTAP4-8, PDAP1, LINC00327, SUGT1P1, LINC00466, NSFL1C, CBX6,
ZNF821, TMEM259, ARSB, CHIT1, CDYL2, TUBG2, LMF2, TTC41P, CDC27, TMCO5A, PPIL2, KRABD3, P2RY6, VPS35L, SKIC2, DMGDH, DNAJB5, CLEC1B, NEDD8, GABRR3, L3MBTL2, BTN2A2, KLC1, NAA40, POLDIP3,
NT5C1A, DBN1, DLK2, KLHL5, S100PBP, NMT1, HDLBP, DMRTA2, THOC5, EPOR, IDH3B, G6PD, TSPYL2, CERS5, WSCD1, GLO1, CMTM3, FRMD8, MTCL2, PSMC3IP, GLRA1, ANP32CP, TMEM263, SNRPC, LOC171391,
SEC14L1, ADAM23, ADAMTS14, NPIPB15, GAMT, GARIN2, TRAV8-3, HBG2, RPF1, CCHCR1, H1-7, DCAF5, CCDC28B, CR1L, GPR137, IFNA6, TSPAN4, CLCNKB, C8orf74, CDH7, SLC2A11, GTF2H4, UBTF, SLC23A2, CAMK1G,
COL8A2, CCDC43, MAGIX, RABEP1, LOC100506526, FUS, FAM120C, NFKB2, C19orf47, CCL2, SOAT1, SIGLEC5, PPM1F, ART5, SPATA42, MYL4, LIPC, NEURL4, FBXO10, PPM1K, SENP3, HMGXB3, RXRB, UBE2V2, SGSM3,
SLC25A29, ZNF584, CLEC10A, SLC32A1, MAPK12, KCNMB1, AP1B1, DAPK3, SEC24D, LRRC8C-DT, TRAF2, GFAP, TOP3B, NFKBIL1, BTF3L4, SMYD1, KLHL22, TRIM58, PDLIM7, SLC25A17, SPECC1L, CAMK4, NRSN2, PTBP2, TVP23C,
SLC39A7, MTNAP1, RNF31, CHD3, SP7, CCDC60, UROD, CFAP119, PCDHGC3, EME1, FLOT1, ZNF346, TMUB2, ADCY1, CD40, CDPF1, NXPH2, ANKRD54, ZFP1, CHST10, TXLNA, SLC27A5, NEUROG2, TBC1D1, MAP3K3,
TMEM140, GCAT, LMX1B, U2AF1L4, ENTREP3, RASSF4
